Organism: Candida albicans SC5314
Source: Gene Ontology annotations
Aspect: cellular component
Evidence codes: IBA biological aspect of ancestor

Genes annotated directly: part of, IBA (5):
WBP1, CAALFM_C505020CA, CAALFM_C210200WA, OST1, CAALFM_C306410CA

GO term: oligosaccharyltransferase complex
A protein complex that is found in the endoplasmic reticulum membrane of eukaryotes and transfers lipid-linked oligosaccharide precursor to asparagine residues on nascent proteins. The complex includes at least eight non-identical subunits. Different forms of the complex containing distinct subunits have been detected in mammals.
Identifier: GO:0008250
Synonyms: oligosaccharyl transferase complex; OST complex
Parent terms: is a membrane protein complex; is a endoplasmic reticulum protein-containing complex; is a transferase complex; part of endoplasmic reticulum membrane
